# Plasma cell, Colon, Colon Cancer

Organism: Homo sapiens
Source: CellMarker 2.0
Tissue: Colon
Condition: Colon Cancer

Marker genes (1):
- MZB1 (marginal zone B and B1 cell specific protein): experiment (PMID 35221332)

Cell Ontology: CL:0000786
Papers: Single-cell transcriptomic profiling unravels the adenoma-initiation role of protein tyrosine kinases during colorectal tumorigenesis. Signal transduction and targeted therapy 2022 (PMID 35221332)
